Organism: Homo sapiens
Source: Harmonizome
SNP-phenotype associations curated by ClinVar users from various sources

Perrault syndrome 4: LARS2
Aicardi Goutieres syndrome 2: RNASEH2B
Acrocallosal syndrome, Schinzel type: KIF7
Spastic paraplegia 33, autosomal dominant: ZFYVE27
Mental retardation, X-linked, syndromic, wu type: GRIA3
Gyrate atrophy of choroid and retina with pyridoxine-responsive ornithinemia: OAT
Townes syndrome: SALL1
Familial hypertrophic cardiomyopathy 1: MYH7
Monocyte and dendritic cell deficiency, autosomal recessive: IRF8
Pseudohypoaldosteronism type 2D: KLHL3
Bone marrow failure, familial: SRP72
Amyotrophic lateral sclerosis type 1: SOD1
  The most common type of familial ALS caused_by mutation located_in SOD1 gene located in chromosome 21. (Human Disease Ontology, DOID_0060193)
Pneumothorax, primary spontaneous: FLCN
Lymphedema, hereditary, ic: GJC2
Postaxial polydactyly type A6: ZNF141
Microcornea, myopic chorioretinal atrophy, and telecanthus: ADAMTS18
Deficiency of pyrroline-5-carboxylate reductase: ALDH4A1
Autosomal recessive cutis laxa type 2B: PYCR1
Langereis blood group: ABCB6
Michels syndrome: MASP1
Warburg micro syndrome 4: TBC1D20
Leigh syndrome, French Canadian type: LRPPRC
  Saguenay-Lac-St. Jean (SLSJ) type congenital lactic acidosis, a French Canadian form of Leigh syndrome (see this term), is a mitochondrial disease characterized by chronic metabolic acidosis, hypotonia, facial dysmorphism and delayed development. (Orphanet Rare Disease Ontology, Orphanet_70472)
Combined oxidative phosphorylation deficiency 20: VARS2
Aromatase deficiency: CYP19A1
  Aromatase deficiency disrupts the synthesis of estradiol, resulting in hirsutism of mothers during gestation of an affected child; pseudohermaphroditism and virilization in women; and tall stature, osteoporosis and obesity in men. (Orphanet Rare Disease Ontology, Orphanet_91)
Stargardt disease 1: ABCA4, CNGB3
  An age related macular degeneration that is characterized by progressive vision loss usually to the point of legal blindness. (Human Disease Ontology, DOID_0050817)
Congenital disorder of glycosylation type 1v: NGLY1
Dent disease 2: OCRL
  A renal tubular transport disease that is characterized by tubular proteinuria, hypercalciuria, calcium nephrolithiasis, nephrocalcinosis and chronic kidney failure and has_material_basis_in X-linked recessive inheritance of mutations in the CLCN5 gene or OCRL1 gene. (Human Disease Ontology, DOID_0050699)
Familial Mediterranean fever: MEFV
  A hypersensitivity reaction type II disease characterized by recurrent episodes of fever and acute inflammation of the membranes lining the abdomen, joints and lungs; caused by mutations in the MEFV gene, which encodes the protein pyrin. (Human Disease Ontology, DOID_2987)
Axenfeld-Rieger syndrome type 3: FOXC1
Hyperphosphatasia with mental retardation syndrome 2: PIGO

Collection: ClinVar Gene-Phenotype Associations
